microRNA set: Papola
Species: Mus musculus
Database: miEAA, miRTarBase mature

microRNAs (5):
- mmu-miR-340-5p
- mmu-miR-149-5p
- mmu-miR-425-5p
- mmu-miR-758-3p
- mmu-miR-301b-3p
